Organism: Caenorhabditis elegans
Source: WormEnrichr library Phenotypes WormBase 2018
Set type: genes associated with a phenotype

Genes (81):
- apg-1 (AP-1 complex subunit gamma)
- bcl-11 (C2H2-type domain-containing protein)
- C13A2.8 (pseudo)
- C36B1.14 (Cysteine-rich PDZ-binding protein)
- cdc-5L (Cell division cycle 5-like protein)
- cdt-1 (CDT1 Geminin-binding domain-containing protein)
- cir-1 (CBF1-interacting co-repressor CIR N-terminal domain-containing protein)
- cpf-1 (Cleavage stimulation factor 50 kDa subunit)
- crn-1 (Flap endonuclease 1)
- ekl-4 (DNA methyltransferase 1-associated protein 1)
- F13H6.10 (ncRNA)
- F13H6.13 (ncRNA)
- F13H6.16 (ncRNA)
- F13H6.24 (ncRNA)
- F28C6.5 (Amelotin)
- F28D9.4 (Transmembrane protein 242)
- F31C3.6 (Shavenoid isoform B-like N-terminal domain-containing protein)
- F33D11.10 (RNA helicase)
- F55A3.7 (pseudo)
- hel-1 (Spliceosome RNA helicase DDX39B homolog)
- hmp-2 (Armadillo/beta-catenin-like repeat protein;Beta-catenin-like protein hmp-2)
- imb-3 (Importin N-terminal domain-containing protein)
- ints-1 (Integrator complex subunit 1 RPB2-binding domain-containing protein)
- ints-4 (Integrator complex subunit 4/Protein SIEL C-terminal Ig-like domain-containing protein)
- ints-8 (INTegrator complex Subunit homolog)
- let-49 (Mediator of RNA polymerase II transcription subunit 7)
- let-502 (Rho-associated protein kinase let-502)
- let-504 (NF-kappa-B-activating protein C-terminal domain-containing protein)
- let-526 (ARID domain-containing protein)
- lgg-1 (Protein lgg-1)
- lgg-2 (Protein lgg;Protein lgg-2)
- lsy-22 (STI1 domain-containing protein)
- mag-1 (Protein mago nashi homolog)
- mcm-5 (DNA replication licensing factor mcm-5)
- mek-2 (Dual specificity mitogen-activated protein kinase kinase mek-2)
- mex-3 (Growth-regulating factor;K Homology domain-containing protein)
- mfap-1 (Microfibrillar-associated protein 1)
- mppa-1 (Mitochondrial-processing peptidase subunit alpha)
- mppb-1 (Mitochondrial-processing peptidase subunit beta)
- pdi-2 (Protein disulfide-isomerase 2)
- pid-3 (Protein pid-3)
- pop-1 (Protein pop-1)
- pqn-96 (Prion-like-(Q/N-rich) domain-bearing protein 96)
- prp-17 (Pre-mRNA-processing factor 17)
- prp-31 (U4/U6 small nuclear ribonucleoprotein Prp31)
- prp-4 (Pre-mRNA processing factor 4 (PRP4)-like domain-containing protein)
- psf-2 (putative DNA replication complex GINS protein PSF2)
- ptr-2 (SSD domain-containing protein)
- pyr-1 (Glutamine-dependent carbamoyl-phosphate synthase)
- rba-1 (putative histone-binding protein rba-1)
- rbpl-1 (E3 ubiquitin-protein ligase RBBP6)
- rga-2 (Rho GTPase-activating protein 20)
- rnp-4 (RNA-binding protein rnp-4)
- rpb-3 (DNA-directed RNA polymerase RpoA/D/Rpb3-type domain-containing protein)
- rpb-7 (DNA-directed RNA polymerase II subunit RPB7)
- rsp-1 (putative splicing factor, arginine/serine-rich 1)
- rsp-2 (putative splicing factor, arginine/serine-rich 2)
- rsp-3 (putative splicing factor, arginine/serine-rich 3)
- rsp-4 (putative splicing factor, arginine/serine-rich 4)
- rsp-5 (putative splicing factor, arginine/serine-rich 5)
- rsp-6 (putative splicing factor, arginine/serine-rich 6)
- rsr-1 (PWI domain-containing protein)
- smo-1 (Small ubiquitin-related modifier)
- spt-16 (FACT complex subunit spt-16)
- sqst-5 (ZZ-type domain-containing protein)
- srd-42 (Serpentine Receptor, class D (Delta))
- srz-4 (Serpentine Receptor, class Z)
- syf-1 (Pre-mRNA-splicing factor SYF1)
- sys-1 (Beta-catenin homolog sys-1)
- taf-1 (Bromo domain-containing protein;Transcription initiation factor TFIID subunit 1)
- taf-5 (Transcription initiation factor TFIID subunit 5)
- teg-4 (Splicing factor 3B subunit 3)
- tlf-1 (TATA box-binding protein-like 1)
- ucr-1 (Cytochrome b-c1 complex subunit 1, mitochondrial;Peptidase M16 C-terminal domain-containing protein)
- ucr-2.1 (Peptidase_M16 domain-containing protein)
- ucr-2.2 (Peptidase M16 N-terminal domain-containing protein)
- ucr-2.3 (Peptidase M16 N-terminal domain-containing protein)
- vab-10 (Calponin-homology (CH) domain-containing protein;GAR domain-containing protein;Microtubule-actin cross-linking factor 1;Nesprin-1;Spectrin beta chain)
- wwp-1 (E3 ubiquitin-protein ligase wwp-1)
- Y54E10BL.1
- Y54E10BR.2 (ADP-ribosylation factor-related protein 1)

Set: embryonic lethal late emb WBPhenotype:0001020
